Organism: Rattus norvegicus
Source: Alliance of Genome Resources disease annotations
Evidence codes: IEA electronic annotation

Associated genes (14):
- Bmp4 (bone morphogenetic protein 4): implicated via orthology, IEA based on BMP4 (Hsa)
- Pdgfa (platelet derived growth factor subunit A): marker via orthology, IEA based on PDGFA (Hsa)
- Myc (MYC proto-oncogene, bHLH transcription factor): implicated via orthology, IEA based on MYC (Hsa)
- Cep290 (centrosomal protein 290): implicated via orthology, IEA based on Cep290 (Mmu)
- Lama5 (laminin subunit alpha 5): implicated via orthology, IEA based on Lama5 (Mmu)
- Bicc1 (BicC family RNA binding protein 1): implicated via orthology, IEA based on BicC (Dme), Bicc1 (Mmu)
- Rpgrip1l (Rpgrip1-like): implicated via orthology, IEA based on RPGRIP1L (Hsa)
- Slit2 (slit guidance ligand 2): implicated via orthology, IEA based on Slit2 (Mmu)
- Ttc21b (tetratricopeptide repeat domain 21B): implicated via orthology, IEA based on Ttc21b (Mmu)
- Ift172 (intraflagellar transport 172): implicated via orthology, IEA based on ift172 (Dre)
- Ephb4 (EPH receptor B4): implicated via orthology, IEA based on Ephb4 (Mmu)
- Tmem67 (transmembrane protein 67): implicated via orthology, IEA based on Tmem67 (Mmu)
- Dnm2 (dynamin 2): implicated via orthology, IEA based on Dnm2 (Mmu)
- Robo1 (roundabout guidance receptor 1): implicated via orthology, IEA based on Robo1 (Mmu)

Further genes annotated to more specific terms (125):
- Cyp4a2 (cytochrome P450, family 4, subfamily a, polypeptide 2)
- Nek8 (NIMA-related kinase 8)
- Ift88 (intraflagellar transport 88)
- Ace (angiotensin I converting enzyme)
- Pparg (peroxisome proliferator-activated receptor gamma)
- Wdr19 (WD repeat domain 19)
- Tmem107 (transmembrane protein 107)
- Cdkn1a (cyclin-dependent kinase inhibitor 1A)
- Gpbar1 (G protein-coupled bile acid receptor 1)
- Cfb (complement factor B)
- Nek1 (NIMA-related kinase 1)
- Ctsb (cathepsin B)
- Tsc1 (TSC complex subunit 1)
- Lrp5 (LDL receptor related protein 5)
- Sod1 (superoxide dismutase 1)
- Alg9 (ALG9, alpha-1,2-mannosyltransferase)
- Dnajb11 (DnaJ heat shock protein family (Hsp40) member B11)
- Cep83 (centrosomal protein 83)
- Epas1 (endothelial PAS domain protein 1)
- Akt1 (AKT serine/threonine kinase 1)
- Pkd1 (polycystin 1, transient receptor potential channel interacting)
- Ptmal5 (prothymosin alpha like 5)
- Ptgs1 (prostaglandin-endoperoxide synthase 1)
- Ptmal3 (prothymosin alpha like 3)
- Hsdl1 (hydroxysteroid dehydrogenase like 1)
- Pik3ca (phosphatidylinositol-4,5-bisphosphate 3-kinase, catalytic subunit alpha)
- Cd14 (CD14 molecule)
- Cep164 (centrosomal protein 164)
- Stam2 (signal transducing adaptor molecule 2)
- Slc41a1 (solute carrier family 41 member 1)
- Agt (angiotensinogen)
- Serping1 (serpin family G member 1)
- Tbx18 (T-box transcription factor 18)
- Cdc25a (cell division cycle 25A)
- Cc2d2a (coiled-coil and C2 domain containing 2A)
- Angpt2 (angiopoietin 2)
- Pla2g4a (phospholipase A2 group 4A)
- Pkhd1 (PKHD1 ciliary IPT domain containing fibrocystin/polyductin)
- Pkd2l1 (polycystin 2 like 1, transient receptor potential cation channel)
- Pitx2 (paired-like homeodomain 2)
- Pkd2l2 (polycystin 2 like 2, transient receptor potential cation channel)
- Tmem218 (transmembrane protein 218)
- Ptma (prothymosin alpha)
- Kif28 (kinesin family member 28)
- Becn1 (beclin 1)
- Xpnpep3 (X-prolyl aminopeptidase 3)
- Mmp9 (matrix metallopeptidase 9)
- Panx1 (Pannexin 1)
- Timp1 (TIMP metallopeptidase inhibitor 1)
- Cys1 (cystin 1)
- Itga8 (integrin subunit alpha 8)
- Mmp1b (matrix metallopeptidase 1b (interstitial collagenase))
- B9d1 (B9 domain containing 1)
- Ttc21a (tetratricopeptide repeat domain 21A)
- Gnas (GNAS complex locus)
- Nos3 (nitric oxide synthase 3)
- Spp1 (secreted phosphoprotein 1)
- Bglap (bone gamma-carboxyglutamate protein)
- Ahi1 (Abelson helper integration site 1)
- Sclt1 (sodium channel and clathrin linker 1)
- Ift140 (intraflagellar transport 140)
- Aqp1 (aquaporin 1)
- Glis2 (GLIS family zinc finger 2)
- Nppb (natriuretic peptide B)
- Hdac6 (histone deacetylase 6)
- Anks6 (ankyrin repeat and sterile alpha motif domain containing 6)
- Wwtr1 (WW domain containing transcription regulator 1)
- Ift54 (intraflagellar transport 54)
- Lcn2 (lipocalin 2)
- Cyp4a3 (cytochrome P450, family 4, subfamily a, polypeptide 3)
- Iqcb1 (IQ motif containing B1)
- Hnf1b (HNF1 homeobox B)
- Stam (signal transducing adaptor molecule)
- Hsd17b12 (hydroxysteroid (17-beta) dehydrogenase 12)
- Xylt2 (xylosyltransferase 2)
- Rps6kb1 (ribosomal protein S6 kinase B1)
- Zfp423 (zinc finger protein 423)
- Hsd17b3 (hydroxysteroid (17-beta) dehydrogenase 3)
- Dll4 (delta like canonical Notch ligand 4)
- Il1rn (interleukin 1 receptor antagonist)
- Mapkbp1 (mitogen activated protein kinase binding protein 1)
- Tmem216 (transmembrane protein 216)
- Kif3a (kinesin family member 3a)
- Pkd1l3 (polycystin 1 like 3, transient receptor potential channel interacting)
- Dcdc2a (doublecortin domain containing 2a)
- C9 (complement C9)
- Arl3 (ARF like GTPase 3)
- Cntrl (centriolin)
- Inpp5e (inositol polyphosphate-5-phosphatase E)
- Dnaaf1 (dynein, axonemal, assembly factor 1)
- Pkd2 (polycystin 2, transient receptor potential cation channel)
- Tulp3 (TUB like protein 3)
- Mmp1 (matrix metallopeptidase 1)
- Hif1a (hypoxia inducible factor 1 subunit alpha)
- Invs (inversin)
- Slc4a2 (solute carrier family 4 member 2)
- Mks1 (MKS transition zone complex subunit 1)
- Mtor (mechanistic target of rapamycin kinase)
- Sdccag8 (SHH signaling and ciliogenesis regulator SDCCAG8)
- Umod (uromodulin)
- Atf1 (activating transcription factor 1)
- Crb2 (crumbs cell polarity complex component 2)
- Alg5 (ALG5, dolichyl-phosphate beta-glucosyltransferase)
- Flnc (filamin C)
- Nphp4 (nephrocystin 4)
- Slc34a1 (solute carrier family 34 member 1)
- Nphp1 (nephrocystin 1)
- Cyp4a1 (cytochrome P450, family 4, subfamily a, polypeptide 1)
- Nphp3 (nephrocystin 3)
- Ctsh (cathepsin H)
- Cyp4a8 (cytochrome P450, family 4, subfamily a, polypeptide 8)
- Eln (elastin)
- Ptgs2 (prostaglandin-endoperoxide synthase 2)
- Lrp2 (LDL receptor related protein 2)
- Gfer (growth factor, augmenter of liver regeneration)
- Ganab (glucosidase II alpha subunit)
- Tnc (tenascin C)
- Cftr (CF transmembrane conductance regulator)
- Fos (Fos proto-oncogene, AP-1 transcription factor subunit)
- Lats1 (large tumor suppressor kinase 1)
- Stat6 (signal transducer and activator of transcription 6)
- C3 (complement C3)
- Kif14 (kinesin family member 14)
- Dzip1l (DAZ interacting zinc finger protein 1-like)
- Edn1 (endothelin 1)

Disease: cystic kidney disease
A kidney disease that is characterized by the formation of cysts (fluid-filled sacs) in and around the kidney.
Identifier: DOID:2975
Synonyms: cystic kidney; cystic kidney diseases; cystic kidneys; Cystic Renal Disease
Parent terms: is a kidney disease
Child terms with annotated genes: Senior-Loken syndrome (8); renal-hepatic-pancreatic dysplasia (2); autosomal dominant tubulointerstitial kidney disease 1 (1); Meckel syndrome 12 (1); polycystic kidney disease (103); Joubert syndrome 1 (1); Joubert Syndrome 2 (1); Joubert syndrome 4 (3); Joubert syndrome 7 (1); renal cysts and diabetes syndrome (1); ventriculomegaly - cystic kidney disease (1); cystic renal dysplasia (1); nephronophthisis (27); Multicystic Dysplastic Kidney (4)
